Organism: Homo sapiens
Source: DSigDB
Evidence: ChEMBL activity

Targets (16):
- ALDH1A1 (aldehyde dehydrogenase 1 family member A1): Potency 12589.3 nM; Potency 22387.2 nM; Potency 14125.4 nM
- APEX1 (apurinic/apyrimidinic endodeoxyribonuclease 1): Potency 35481.3 nM
- CBX1 (chromobox 1): Potency 22387.2 nM
- CYP2C19 (cytochrome P450 family 2 subfamily C member 19): Potency 7943.3 nM
- CYP2C9 (cytochrome P450 family 2 subfamily C member 9): Potency 3981.1 nM; Potency 7943.3 nM
- CYP2D6 (cytochrome P450 family 2 subfamily D member 6 (gene/pseudogene)): Potency 31622.8 nM; Potency 12589.3 nM
- CYP3A4 (cytochrome P450 family 3 subfamily A member 4): Potency 10000.0 nM
- EHMT2 (euchromatic histone lysine methyltransferase 2): Potency 8912.5 nM; Potency 1683.4 nM
- FEN1 (flap structure-specific endonuclease 1): Potency 15003.0 nM
- KDM4A (lysine demethylase 4A): Potency 44668.4 nM
- MAPT (microtubule associated protein tau): Potency 8912.5 nM; Potency 15848.9 nM; Potency 14125.4 nM; Potency 10000.0 nM
- MPHOSPH8 (M-phase phosphoprotein 8): Potency 10621.3 nM
- PIK3CA (phosphatidylinositol-4,5-bisphosphate 3-kinase catalytic subunit alpha)
- POLB (DNA polymerase beta): Potency 11220.2 nM
- PTP4A3 (protein tyrosine phosphatase 4A3)
- THPO (thrombopoietin): Potency 12589.3 nM

Compound: emodin
